# Ivacaftor

Organism: Homo sapiens
Source: DSigDB
Evidence: approved drug, PubChem bioassay activity

Targets (1):
- CFTR (CF transmembrane conductance regulator)
